# histone butyryltransferase activity

Organism: Bos taurus
Source: Gene Ontology annotations
Aspect: molecular function
Evidence codes: IEA electronic annotation

Catalysis of the reaction: butyryl-CoA + histone = CoA + butyryl-histone.

Genes annotated directly (1):
- EP300 (E1A binding protein p300): enables, IEA

Identifier: GO:0140069
Parent terms: is a peptide butyryltransferase activity; is a histone modifying activity
